Organism: Homo sapiens
Source: DisGeNET, all sources
Class: Disease or Syndrome

Score 0.3 or more (13):
PRDM1, DGKQ, FCGR2A, GTF2I, IL12A, STAT4, TNFAIP3, PTTG1, TNIP1, ITSN2, PHIP, IRAK1BP1, NCF1

Score 0.1 to 0.3 (19):
- TNF (tumor necrosis factor)
- TNFSF13B (TNF superfamily member 13b)
- ID3 (inhibitor of DNA binding 3)
- TGFB1 (transforming growth factor beta 1)
- THBS1 (thrombospondin 1)
- AIRE (autoimmune regulator)
- FAS (Fas cell surface death receptor)
- CCR7 (C-C motif chemokine receptor 7)
- CYP19A1 (cytochrome P450 family 19 subfamily A member 1)
- E2F1 (E2F transcription factor 1)
- HMOX1 (heme oxygenase 1)
- IL2 (interleukin 2)
- IL2RA (interleukin 2 receptor subunit alpha)
- IL4 (interleukin 4)
- NFKBIA (NFKB inhibitor alpha)
- RORC (RAR related orphan receptor C)
- ST14 (ST14 transmembrane serine protease matriptase)
- MAP3K14 (mitogen-activated protein kinase kinase kinase 14)
- TRAF3IP2 (TRAF3 interacting protein 2)

Score below 0.1, mostly text-mined (100):
- CTSS (cathepsin S)
- LYZ (lysozyme)
- TP53 (tumor protein p53)
- ARR3 (arrestin 3)
- BCL2 (BCL2 apoptosis regulator)
- CASR (calcium sensing receptor)
- CXADR (CXADR cell adhesion molecule)
- ESR1 (estrogen receptor 1)
- F5 (coagulation factor V)
- HBA2 (hemoglobin subunit alpha 2)
- HBG1 (hemoglobin subunit gamma 1)
- IFNG (interferon gamma)
- IL10 (interleukin 10)
- IL17A (interleukin 17A)
- PRKAR1A (protein kinase cAMP-dependent type I regulatory subunit alpha)
- SPG7 (SPG7 matrix AAA peptidase subunit, paraplegin)
- STAT3 (signal transducer and activator of transcription 3)
- VCAM1 (vascular cell adhesion molecule 1)
- NR1I3 (nuclear receptor subfamily 1 group I member 3)
- TRIM13 (tripartite motif containing 13)
- CXADRP1 (CXADR pseudogene 1)
- ACR (acrosin)
- ALB (albumin)
- AQP8 (aquaporin 8)
- FASLG (Fas ligand)
- AQP5 (aquaporin 5)
- AQP9 (aquaporin 9)
- B2M (beta-2-microglobulin)
- BCR (BCR activator of RhoGEF and GTPase)
- CFB (complement factor B)
- BLK (BLK proto-oncogene, Src family tyrosine kinase)
- BMP6 (bone morphogenetic protein 6)
- CTLA4 (cytotoxic T-lymphocyte associated protein 4)
- ACE (angiotensin I converting enzyme)
- DECR1 (2,4-dienoyl-CoA reductase 1)
- ERG (ETS transcription factor ERG)
- F2 (coagulation factor II, thrombin)
- F2RL1 (F2R like trypsin receptor 1)
- GLO1 (glyoxalase I)
- HBA1 (hemoglobin subunit alpha 1)
- HBB (hemoglobin subunit beta)
- HBG2 (hemoglobin subunit gamma 2)
- ICAM1 (intercellular adhesion molecule 1)
- IL1B (interleukin 1 beta)
- IL5 (interleukin 5)
- IL7 (interleukin 7)
- CXCL8 (C-X-C motif chemokine ligand 8)
- IL12RB1 (interleukin 12 receptor subunit beta 1)
- IDO1 (indoleamine 2,3-dioxygenase 1)
- ITGB2 (integrin subunit beta 2)
- LBR (lamin B receptor)
- MDK (midkine)
- MIF (macrophage migration inhibitory factor)
- CXCL9 (C-X-C motif chemokine ligand 9)
- MMP2 (matrix metallopeptidase 2)
- MMP3 (matrix metallopeptidase 3)
- MMP9 (matrix metallopeptidase 9)
- MTHFR (methylenetetrahydrofolate reductase)
- MUC1 (mucin 1, cell surface associated)
- FURIN (furin, paired basic amino acid cleaving enzyme)
- PC (pyruvate carboxylase)
- PLS3 (plastin 3)
- PMCH (pro-melanin concentrating hormone)
- PTN (pleiotrophin)
- RAD23B (RAD23 nucleotide excision repair protein B)
- RBP4 (retinol binding protein 4)
- CCL25 (C-C motif chemokine ligand 25)
- CX3CL1 (C-X3-C motif chemokine ligand 1)
- CXCL12 (C-X-C motif chemokine ligand 12)
- SELE (selectin E)
- SLC6A4 (solute carrier family 6 member 4)
- TACR1 (tachykinin receptor 1)
- TFPI (tissue factor pathway inhibitor)
- THBD (thrombomodulin)
- TLR3 (toll like receptor 3)
- CDR3 (Cerebellar degeneration-related autoantigen-3)
- TNFSF13 (TNF superfamily member 13)
- ADIPOQ (adiponectin, C1Q and collagen domain containing)
- CXCL13 (C-X-C motif chemokine ligand 13)
- CCR9 (C-C motif chemokine receptor 9)
- HPSE (heparanase)
- PUF60 (poly(U) binding splicing factor 60)
- FLVCR1 (FLVCR choline and heme transporter 1)
- ERVW-1 (endogenous retrovirus group W member 1, envelope)
- IL21R (interleukin 21 receptor)
- IL22 (interleukin 22)
- DYM (dymeclin)
- ATF7IP (activating transcription factor 7 interacting protein)
- IL21 (interleukin 21)
- ERVK-6 (endogenous retrovirus group K member 6, envelope)
- TSPYL2 (TSPY like 2)
- VTCN1 (V-set domain containing T cell activation inhibitor 1)
- FCRL4 (Fc receptor like 4)
- FAM167A (family with sequence similarity 167 member A)
- GDF6 (growth differentiation factor 6)
- MIR10B (microRNA 10b)
- MIR155 (microRNA 155)
- MIR495 (microRNA 495)
- ERVK-20 (endogenous retrovirus group K member 20)
- ERVW-4 (endogenous retrovirus group W member 4)

Disease: Sicca Syndrome
UMLS: C0086981
